Polyclonal elevation of circulating IgM concentration
Homo sapiens, Human Phenotype Ontology gene annotations

A heterogeneous increase in IgM immunoglobulins characterized by a diffuse band on serum electrophoresis.

Identifier: HP:0003459
Parent terms: is a Increased circulating IgM concentration

Genes with this phenotype in their diseases (6):
- GPR35 (G protein-coupled receptor 35): Primary sclerosing cholangitis (ORPHA:171, occasional)
- KLHDC8B (kelch domain containing 8B): classic Hodgkin lymphoma (OMIM:236000)
- MST1 (macrophage stimulating 1): Primary sclerosing cholangitis (ORPHA:171, occasional)
- MYD88 (MYD88 innate immune signal transduction adaptor): lymphoplasmacytic lymphoma (OMIM:153600)
- SEMA4D (semaphorin 4D): Primary sclerosing cholangitis (ORPHA:171, occasional)
- TCF4 (transcription factor 4): Primary sclerosing cholangitis (ORPHA:171, occasional)
